# regulation of glycogen biosynthetic process

Organism: Canis lupus familiaris
Source: Gene Ontology annotations
Aspect: biological process
Evidence codes: IBA biological aspect of ancestor; IEA electronic annotation

Any process that modulates the frequency, rate or extent of the chemical reactions and pathways resulting in the formation of glycogen.

Genes annotated directly (2):
- INPP5K (inositol polyphosphate-5-phosphatase K): involved in, IEA
- INSR (insulin receptor): involved in, IEA

Genes annotated directly: involved in, IBA; IEA (7):
- PPP1R3E (protein phosphatase 1 regulatory subunit 3E)
- PPP1R3F (protein phosphatase 1 regulatory subunit 3F)
- PPP1R3A (protein phosphatase 1 regulatory subunit 3A)
- PPP1R3C (protein phosphatase 1 regulatory subunit 3C)
- PPP1R3D (protein phosphatase 1 regulatory subunit 3D)
- A0A8I3P812
- PPP1R3B (protein phosphatase 1 regulatory subunit 3B)

Further genes annotated to more specific terms (10):
INS GSK3B PASK IRS2 PTH IGF1 EPM2AIP1 IRS1 DYRK2 PPP1CA

Identifier: GO:0005979
Synonyms: regulation of glycogen anabolism; regulation of glycogen biosynthesis; regulation of glycogen formation; regulation of glycogen synthesis
Parent terms: is a regulation of glucan biosynthetic process; is a regulation of glycogen metabolic process
Regulates: regulates glycogen biosynthetic process
Child terms with annotated genes: negative regulation of glycogen biosynthetic process (3); positive regulation of glycogen biosynthetic process (9)
